Hypercalcemia
Homo sapiens, Harmonizome dataset CTD Gene-Disease Associations

Link: http://ctdbase.org/detail.go?type=disease&acc=MESH:D006934
Set type: disease
Association: gene-disease associations by manual literature curation
Measurement: association by literature curation

Genes (158):
PTH, PTHLH, IL6, CYP27B1, TNF, CALCA, CASR, KL, TNFSF11, SLC34A1, CALCR, TNFRSF11B, VDR, CYP24A1, TGFB1, VEGFA, CASP3, BCL2, CYP3A4, REN, CDKN1B, CCL2, ABCC3, IL10, IL4,
BAX, CDKN1A, SPP1, IL1B, EGFR, IFNG, ABCB1, IL2, AGT, AKT1, CXCL8, CYP3A5, CCND1, CTSB, MAPK1, EGR1, ALB, FAS, CASP8, BIRC5, CYP1A1, CA2, CCL3, PRL, NOS3,
FOS, COL1A1, BCL2L11, TP53, HMOX1, GSR, SOD2, GDF15, PTGS2, BAD, POMC, FASLG, MCL1, BGLAP, IGF1, MAPK3, PTGS1, MMP2, RB1, HSD11B2, ABCB11, CYCS, CYP1B1, MAP2K2, MAP2K1,
JAK1, IGF2, KRT8, CYP2C9, INS, SERPINB2, CYP26A1, GJA1, ATP1A1, CASP9, CXCL1, BHLHE40, NCOA1, GCG, GSTP1, SFTPB, NR1I2, DUSP1, DDIT3, S100G, CAT, JUN, LYN, MBP, EGF,
GFAP, RELA, ABCC4, SPARC, RXRA, KDR, PPARG, CASP6, PRKCE, BDNF, MKI67, IL1A, GPX1, MYC, BCL2L1, SOD1, EDN1, G6PD, CDC42, SCNN1A, CTNNB1, CD38, LEP, NOS2, ICAM1,
EIF4EBP1, CYP2E1, CASP7, SNCA, PARP1, NCOR2, CKB, TOB1, TNFSF10, LPL, NR3C1, SERPINA3, ATM, CD14, B2M, MMP9, BAG1, MAPK8, CTSD, THRA, RPS6KB1, SLC39A8, KRT17, NR1I3, GSTM1,
MUC1, CYP2D6, NFKB1, CDK2, FN1, MAPK14, TJP1, IGFBP5
